Gene set: abnormal miniature endplate potential
Species: Mus musculus (genes given as human orthologs)
Database: Harmonizome dataset MPO Gene-Phenotype Associations
Description: defect in the size or duration of spontaneous currents detected in PNS postsynaptic cells that occur in the absence of an excitatory impulse (Mammalian Phenotype Ontology, MP_0004835)
Link: http://www.informatics.jax.org/searches/Phat.cgi?id=MP:0004835
Set type: phenotype
Association: gene-phenotype associations from phenotyping studies of knockout mice
Measurement: association by various assays depending on phenotype

Genes (22):
AFG3L2 CACNA1A CACNA2D2 CHAT CHRNA1 CHRNB1 CHRNE CHRNG COL13A1 HSPG2 LAMB2 MMP3 MUSK NBEA NRG1 SCN8A SLC18A3 SMN1 SYT2 UCHL1 USP14 UTRN
